Set: joint swelling
Species: Homo sapiens
Database: Harmonizome dataset HPO Gene-Disease Associations
Link: http://compbio.charite.de/hpoweb/showterm?id=HP:0001386
Set type: phenotype
Association: gene-phenotype associations by mapping disease genes to disease phenotypes
Measurement: association by data aggregation

Genes (28):
FGB, AIP, IL1RN, FGA, STAT4, SLCO2A1, ANKH, HPGD, HGD, IL2RA, OCRL, ANKRD55, MIF, IL2RB, ASAH1, PTPN22, MED12, IL6, NOD2, PRKAR1A, CCN6, PTPN2, SLC40A1, CD247, TYK2,
LMX1B, FGG, FAS
